# positive regulation of epidermal cell differentiation

Organism: Homo sapiens
Source: Harmonizome dataset GO Biological Process Annotations 2025
Set type: biological process
Association: gene-biological process associations from curated gene annotations
Measurement: association by literature curation

Any process that activates or increases the frequency, rate or extent of epidermal cell differentiation. (Gene Ontology, GO_0045606)

Genes (22):
- MACROH2A2 (macroH2A.2 histone)
- NUMA1 (nuclear mitotic apparatus protein 1)
- SFRP4 (secreted frizzled related protein 4)
- TRIM16 (tripartite motif containing 16)
- VDR (vitamin D receptor)
- KDF1 (keratinocyte differentiation factor 1)
- ZBED2 (zinc finger BED-type containing 2)
- MACROH2A1 (macroH2A.1 histone)
- CYP27B1 (cytochrome P450 family 27 subfamily B member 1)
- SPRR5 (small proline rich protein 5)
- NCOA3 (nuclear receptor coactivator 3)
- FOXC1 (forkhead box C1)
- PKP1 (plakophilin 1)
- REXO2 (RNA exonuclease 2)
- PRKCH (protein kinase C eta)
- ETV4 (ETS variant transcription factor 4)
- PLAAT4 (phospholipase A and acyltransferase 4)
- IL20 (interleukin 20)
- MBD4 (methyl-CpG binding domain 4, DNA glycosylase)
- NME2 (NME/NM23 nucleoside diphosphate kinase 2)
- SULT2B1 (sulfotransferase family 2B member 1)
- BMP4 (bone morphogenetic protein 4)

Link: http://amigo.geneontology.org/amigo/term/GO:0045606
